# Kindler syndrome

Organism: Rattus norvegicus
Source: Alliance of Genome Resources disease annotations
Evidence codes: IEA electronic annotation

A skin disease characterized by congenital blistering, skin atrophy, photosensitivity, skin fragility, and scaling.

Associated genes (3):
- Fermt1 (FERM domain containing kindlin 1): implicated via orthology, IEA based on FERMT1 (Hsa), Fermt1 (Mmu), unc-112 (Cel)
- Fermt2 (FERM domain containing kindlin 2): implicated via orthology, IEA based on unc-112 (Cel)
- Fermt3 (FERM domain containing kindlin 3): implicated via orthology, IEA based on unc-112 (Cel)

Identifier: DOID:0060472
Synonyms: Bullous acrokeratotic poikiloderma of kindler and weary; Congenital bullous poikiloderma; FERMT1-RELATED CONDITION; FERMT1-RELATED DISORDERS; hereditary acrokeratotic poikiloderma of Kindler-Weary; Kindler's syndrome
Parent terms: is a epidermolysis bullosa; is a photosensitivity disease; is a periodontal disease; is a Blister
